# RP11-477J21.6

Organism: Homo sapiens
Source: miEAA, NPInter mature

microRNAs (11):
hsa-miR-1197 hsa-miR-130a-3p hsa-miR-130b-3p hsa-miR-301a-3p hsa-miR-301b-3p hsa-miR-324-3p hsa-miR-362-5p hsa-miR-3666 hsa-miR-4295 hsa-miR-454-3p hsa-miR-500b-5p
